Organism: Rattus norvegicus
Source: Rat Genome Database disease ontology annotations
Evidence codes: ISO sequence orthology

Genes annotated directly (2):
- Pld1 (phospholipase D1): ISO from OMIM; ISO from ClinVar PMID:16199547
- Mthfd1 (methylenetetrahydrofolate dehydrogenase, cyclohydrolase and formyltetrahydrofolate synthetase 1): susceptibility, ISO PMID:18767138

Disease: developmental cardiac valvular defect
A physical disorder that has material basis in homozygous or compound heterozygous mutation in the PLD1 gene on chromosome 3q26.
Identifier: DOID:0080633
Synonyms: cardiac valvular dysplasia 1; CVDP1; PLD1-related condition; PLD1-RELATED DISORDERS
Parent terms: is a Cardiac Valvular Dysplasia
